TG(22:0/24:1(15Z)/18:3(9Z,12Z,15Z))
Homo sapiens, Harmonizome dataset HMDB Metabolites of Enzymes

Link: http://www.hmdb.ca/metabolites/HMDB46624
Set type: metabolite
Association: protein-metabolite associations by manual literature curation
Measurement: association by literature curation

Genes (34):
APOA1 APOA4 APOA5 APOB APOC3 APOE CD36 CEL CES1 CETP CPT1A CPT1B CPT2 DGAT1 DGAT2 LIPA LIPC LIPE LIPF LIPG LPL MGLL MOGAT1 MOGAT2 MOGAT3
MTTP P4HB PLB1 PNLIP PNLIPRP1 PNLIPRP2 PNPLA3 PNPLA4 SLC27A1
